multivesicular body membrane
Sus scrofa, Gene Ontology annotations

The lipid bilayer surrounding a multivesicular body.

Identifier: GO:0032585
Synonyms: multivesicular endosome membrane; MVB membrane; MVE membrane
Parent terms: is a late endosome membrane; part of multivesicular body
Aspect: cellular component
Evidence codes: IEA electronic annotation

Genes annotated directly: located in, IEA (16):
- ABCB6 (ATP binding cassette subfamily B member 6)
- ATP13A2 (ATPase cation transporting 13A2)
- CD63 (CD63 molecule)
- CHMP1A (charged multivesicular body protein 1A)
- CHMP2A (charged multivesicular body protein 2A)
- CHMP2B (charged multivesicular body protein 2B)
- CHMP4A (charged multivesicular body protein 4A)
- CHMP5 (charged multivesicular body protein 5)
- CHMP6 (charged multivesicular body protein 6)
- HGS (hepatocyte growth factor-regulated tyrosine kinase substrate)
- LAPTM4B (lysosomal protein transmembrane 4 beta)
- NSG1 (neuronal vesicle trafficking associated 1)
- PMEL (premelanosome protein)
- RAB27A (RAB27A, member RAS oncogene family)
- RAB27B (RAB27B, member RAS oncogene family)
- SORL1 (sortilin related receptor 1)
